SCN1B
Homo sapiens, Harmonizome dataset Pathway Commons Protein-Protein Interactions

sodium channel, voltage gated, type I beta subunit. Voltage-gated sodium channels are heteromeric proteins that function in the generation and propagation of action potentials in muscle and neuronal cells. They are composed of one alpha and two beta subunits, where the alpha subunit provides channel activity and the beta-1 subunit modulates the kinetics of channel inactivation. This gene encodes a sodium channel beta-1 subunit. Mutations in this gene result in generalized epilepsy with febrile seizures plus, Brugada syndrome 5, and defects in cardiac conduction. Multiple transcript variants encoding different isoforms have been found for this gene.[provided by RefSeq, Oct 2009] (NCBI Entrez Gene Database, 6324)

Link: http://www.ncbi.nlm.nih.gov/gene/6324
Set type: interacting protein
Association: protein-protein associations from low-throughput or high-throughput protein-protein interaction data
Measurement: association by data aggregation

Genes (4):
CNTN1, ANK3, NFASC, SCN2B
